Organism: Mus musculus
Source: Gene Ontology annotations
Aspect: biological process
Evidence codes: IEA electronic annotation; IMP mutant phenotype; ISO sequence orthology

Genes annotated directly (8):
- Bmp2 (bone morphogenetic protein 2): involved in, IEA; ISO
- Ccnd2 (cyclin D2): involved in, ISO
- Dkk1 (dickkopf WNT signaling pathway inhibitor 1): involved in, IEA; ISO
- Dll1 (delta like canonical Notch ligand 1): involved in, IMP (occurs in embryonic stem cell) PMID:18371447
- Frs2 (fibroblast growth factor receptor substrate 2): involved in, IEA; ISO
- Fzd7 (frizzled class receptor 7): involved in, ISO
- Hdac3 (histone deacetylase 3): acts upstream of or within, IMP (occurs in cardioblast) PMID:24565863
- Sox6 (SRY (sex determining region Y)-box 6): involved in, ISO

Further genes annotated to more specific terms (1):
- Smad4 (SMAD family member 4)

GO term: negative regulation of cardiac muscle cell differentiation
Any process that stops, prevents or reduces the frequency, rate or extent of cardiac muscle cell differentiation.
Identifier: GO:2000726
Synonyms: negative regulation of cardiomyocyte differentiation
Parent terms: is a negative regulation of striated muscle cell differentiation; is a negative regulation of cardiocyte differentiation; is a regulation of cardiac muscle cell differentiation
Regulates: negatively regulates cardiac muscle cell differentiation
Child terms with annotated genes: negative regulation of cardiac myofibril assembly (1)
